# positive regulation of dendritic spine morphogenesis (GO:0061003)

Organism: Rattus norvegicus
Source: miEAA, GO Annotations indirect mature

microRNAs (2):
rno-miR-21-5p rno-miR-139-5p
